Organism: Homo sapiens
Source: Harmonizome dataset dbGAP Gene-Trait Associations
Set type: trait
Association: gene-trait associations curated from genetic association studies
Measurement: genetic association by data aggregation from genome-wide association and other genetic association studies

Genes (101):
- BARD1 (BRCA1 associated RING domain 1)
- CASC15 (cancer susceptibility 15)
- LMO1 (LIM domain only 1)
- SLC24A3 (solute carrier family 24 member 3)
- ZRANB3 (zinc finger RANBP2-type containing 3)
- DARS1 (aspartyl-tRNA synthetase 1)
- RALYL (RALY RNA binding protein like)
- RSRC1 (arginine and serine rich coiled-coil 1)
- NXPH2 (neurexophilin 2)
- FAM114A1 (family with sequence similarity 114 member A1)
- EHBP1 (EH domain binding protein 1)
- AIP (AHR interacting HSP90 co-chaperone)
- CPZ (carboxypeptidase Z)
- XPO4 (exportin 4)
- NUP153 (nucleoporin 153)
- RAPGEF5 (Rap guanine nucleotide exchange factor 5)
- HSD17B12 (hydroxysteroid 17-beta dehydrogenase 12)
- EPHA3 (EPH receptor A3)
- GRB2 (growth factor receptor bound protein 2)
- IKZF1 (IKAROS family zinc finger 1)
- LCT (lactase)
- MICB (MHC class I polypeptide-related sequence B)
- P2RY2 (purinergic receptor P2Y2)
- C1orf94 (chromosome 1 open reading frame 94)
- DUSP12 (dual specificity phosphatase 12)
- MICU3 (mitochondrial calcium uptake 3)
- R3HDM1 (R3H domain containing 1)
- RP9P (RP9 pseudogene)
- SACK1B (scaffolding CK1 anchoring protein B)
- IL9RP2 (IL9R pseudogene 2)
- CALCOCO2 (calcium binding and coiled-coil domain 2)
- TCF12 (transcription factor 12)
- PRDM5 (PR/SET domain 5)
- DNAH7 (dynein axonemal heavy chain 7)
- ALDH1A1 (aldehyde dehydrogenase 1 family member A1)
- LRRC69 (leucine rich repeat containing 69)
- TIAM1 (TIAM Rac1 associated GEF 1)
- ABCA12 (ATP binding cassette subfamily A member 12)
- CABP4 (calcium binding protein 4)
- HKDC1 (hexokinase domain containing 1)
- MED12L (mediator complex subunit 12L)
- P2RY12 (purinergic receptor P2Y12)
- ANK2 (ankyrin 2)
- PTPN3 (protein tyrosine phosphatase non-receptor type 3)
- LINC00523 (long independently transcribed non-coding RNA 523)
- SGCG (sarcoglycan gamma)
- TBX5 (T-box transcription factor 5)
- MORC3 (MORC family CW-type zinc finger 3)
- DDX4 (DEAD-box helicase 4)
- STIM2 (stromal interaction molecule 2)
- SLC39A10 (solute carrier family 39 member 10)
- LRP1B (LDL receptor related protein 1B)
- DRD1 (dopamine receptor D1)
- SPHKAP (SPHK1 interactor, AKAP domain containing)
- JARID2 (jumonji and AT-rich interaction domain containing 2)
- STK4 (serine/threonine kinase 4)
- PEX14 (peroxisomal biogenesis factor 14)
- RPRD2 (regulation of nuclear pre-mRNA domain containing 2)
- NXPH1 (neurexophilin 1)
- NR5A2 (nuclear receptor subfamily 5 group A member 2)
- SKIC2 (SKI2 subunit of superkiller complex)
- PNLIP (pancreatic lipase)
- SLC22A4 (solute carrier family 22 member 4)
- SNF8 (SNF8 subunit of ESCRT-II)
- CBLN4 (cerebellin 4 precursor)
- GLCCI1 (glucocorticoid induced 1)
- ATF6 (activating transcription factor 6)
- NRSN1 (neurensin 1)
- NKAIN3 (sodium/potassium transporting ATPase interacting 3)
- UGT1A7 (UDP glucuronosyltransferase family 1 member A7)
- UGT1A8 (UDP glucuronosyltransferase family 1 member A8)
- UGT1A9 (UDP glucuronosyltransferase family 1 member A9)
- UGT1A6 (UDP glucuronosyltransferase family 1 member A6)
- UGT1A10 (UDP glucuronosyltransferase family 1 member A10)
- IRF4 (interferon regulatory factor 4)
- TOX (thymocyte selection associated high mobility group box)
- SH3YL1 (SH3 and SYLF domain containing 1)
- ABCC13 (ATP binding cassette subfamily C member 13 (pseudogene))
- SLC67A1-AS (SLC67A1 antisense RNA)
- MAMDC2 (MAM domain containing 2)
- DDAH1 (dimethylarginine dimethylaminohydrolase 1)
- SDK1 (sidekick cell adhesion molecule 1)
- KCTD10 (potassium channel tetramerization domain containing 10)
- MED13L (mediator complex subunit 13L)
- KCNK10 (potassium two pore domain channel subfamily K member 10)
- MMAB (metabolism of cobalamin associated B)
- SLC38A9 (solute carrier family 38 member 9)
- LIN28B (lin-28 RNA binding posttranscriptional regulator B)
- UBE3B (ubiquitin protein ligase E3B)
- ARHGAP26 (Rho GTPase activating protein 26)
- KIAA2013 (KIAA2013)
- TTLL6 (tubulin tyrosine ligase like 6)
- FCRLA (Fc receptor like A)
- HACE1 (HECT domain and ankyrin repeat containing E3 ubiquitin protein ligase 1)
- SFTA3 (surfactant associated 3)
- DLGAP1 (DLG associated protein 1)
- PLSCR3 (phospholipid scramblase 3)
- MSRA (methionine sulfoxide reductase A)
- EXT1 (exostosin glycosyltransferase 1)
- MVK (mevalonate kinase)
- DGKI (diacylglycerol kinase iota)

Gene list: Neuroblastoma
A neuroblastic tumor characterized by the presence of neuroblastic cells, the absence of ganglion cells, and the absence of a prominent Schwannian stroma formation.. A common neoplasm of early childhood arising from neural crest cells in the sympathetic nervous system, and characterized by diverse clinical behavior, ranging from spontaneous remission to rapid metastatic progression and death. This tumor is the most common intraabdominal malignancy of childhood, but it may also arise from thorax, neck, or rarely occur in the central nervous system. Histologic features include uniform round cells with hyperchromatic nuclei arranged in nests and separated by fibrovascular septa. Neuroblastomas may be associated with the opsoclonus-myoclonus syndrome. (From DeVita et al., Cancer: Principles and Practice of Oncology, 5th ed, pp2099-2101; Curr Opin Oncol 1998 Jan;10(1):43-51)|A common neoplasm of early childhood arising from neural crest cells in the sympathetic nervous system, and characterized by diverse clinical behavior, ranging from spontaneous remission to rapid metastatic progression and death. This tumor is the most common intraabdominal malignancy of childhood, but it may also arise from thorax, neck, or rarely occur in the central nervous system. Histologic features include uniform round cells with hyperchromatic nuclei arranged in nests and separated by fibrovascular septa. Neuroblastomas may be associated with the opsoclonus-myoclonus syndrome (MeSH). (Experimental Factor Ontology, EFO_0000621)
